Organism: Homo sapiens
Source: Enrichr library Rummagene kinases
Set type: gene sets mined from supplementary tables of open-access papers
Resource: https://rummagene.com/

Genes (31):
CDON, MMP13, IFIT1B, CFI, C7, CLCA1, PDZK1IP1, DUSP2, TNFRSF13C, NR4A1, RCAN1, WFDC2, JCHAIN, IFIT1, TNFSF10, FGG, KCNJ8, CCL19, TFF3, BTG2, CD79A, CCL22, MAOA, CXCL13, TACR1,
GCNT3, LGALS3, IFIT2, PRR15, CYP11A1, ALPL

Gene list: PMC6345051-13567 2019 622 MOESM10 ESM.xlsx-Isoform HRI Vs HSI-gene EIF2AK1
Study: PMC6345051
